Gene set: MAP3K5
Organism: Homo sapiens
Source: Harmonizome dataset PhosphoSitePlus Substrates of Kinases
Set type: kinase
Association: substrate-kinase associations from low-throughput or high-throughput phosphoproteomics data
Measurement: association by data aggregation
mitogen-activated protein kinase kinase kinase 5. Mitogen-activated protein kinase (MAPK) signaling cascades include MAPK or extracellular signal-regulated kinase (ERK), MAPK kinase (MKK or MEK), and MAPK kinase kinase (MAPKKK or MEKK). MAPKK kinase/MEKK phosphorylates and activates its downstream protein kinase, MAPK kinase/MEK, which in turn activates MAPK. The kinases of these signaling cascades are highly conserved, and homologs exist in yeast, Drosophila, and mammalian cells. MAPKKK5 contains 1,374 amino acids with all 11 kinase subdomains. Northern blot analysis shows that MAPKKK5 transcript is abundantly expressed in human heart and pancreas. The MAPKKK5 protein phosphorylates and activates MKK4 (aliases SERK1, MAPKK4) in vitro, and activates c-Jun N-terminal kinase (JNK)/stress-activated protein kinase (SAPK) during transient expression in COS and 293 cells; MAPKKK5 does not activate MAPK/ERK. [provided by RefSeq, Jul 2008] (NCBI Entrez Gene Database, 4217)
Link: http://www.ncbi.nlm.nih.gov/gene/4217

Genes (11):
- CDKN1A (cyclin dependent kinase inhibitor 1A)
- DAXX (death domain associated protein)
- MAP2K3 (mitogen-activated protein kinase kinase 3)
- MAP2K4 (mitogen-activated protein kinase kinase 4)
- MAP2K6 (mitogen-activated protein kinase kinase 6)
- MAP3K5 (mitogen-activated protein kinase kinase kinase 5)
- MAPK14 (mitogen-activated protein kinase 14)
- MAPK8 (mitogen-activated protein kinase 8)
- PDPK1 (3-phosphoinositide dependent protein kinase 1)
- STRAP (serine/threonine kinase receptor associated protein)
- ZNF622 (zinc finger protein 622)
